# cardiac left ventricle morphogenesis

Organism: Rattus norvegicus
Source: Gene Ontology annotations
Aspect: biological process
Evidence codes: IEA electronic annotation; ISO sequence orthology

The process in which the left cardiac ventricle is generated and organized.

Genes annotated directly (1):
- Eva1a (eva-1 homolog A, regulator of programmed cell death): acts upstream of or within, ISO

Genes annotated directly: involved in, IEA; ISO (5):
Foxf1, Hey2, Notch1, Npy5r, Sfrp2

Genes annotated directly: involved in, ISO (6):
Ahr, Cpe, Gsk3a, Npy2r, Rbpj, Tgfbr2

Further genes annotated to more specific terms (7):
- Ryr2 (ryanodine receptor 2)
- Ednra (endothelin receptor type A)
- Naglu (N-acetyl-alpha-glucosaminidase)
- Smad4 (SMAD family member 4)
- Hand1 (heart and neural crest derivatives expressed 1)
- Tbx5 (T-box transcription factor 5)
- Bcl2l13 (Bcl2-like 13)

Identifier: GO:0003214
Parent terms: is a cardiac ventricle morphogenesis
Child terms with annotated genes: cardiac left ventricle formation (2); left ventricular cardiac muscle tissue morphogenesis (5); circumferential growth involved in left ventricle morphogenesis (1)
